Organism: Drosophila melanogaster
Source: Alliance of Genome Resources disease annotations
Evidence codes: IEA electronic annotation

Associated genes (18):
- CG7560 (uncharacterized protein): implicated via orthology, IEA based on MTHFR (Hsa)
- Spn53F (Serpin 53F): implicated via orthology, IEA based on AGT (Hsa)
- Acer (Angiotensin-converting enzyme-related): marker via orthology, IEA based on Ace (Rno)
- Spn88Ea (Serpin 88Ea): implicated via orthology, IEA based on AGT (Hsa)
- Ance (Angiotensin converting enzyme): marker via orthology, IEA based on Ace (Rno)
- Spn28B (Serpin 28B): implicated via orthology, IEA based on AGT (Hsa)
- Spn31A (Serpin 31A): implicated via orthology, IEA based on AGT (Hsa)
- Spn28F (Serpin 28F): implicated via orthology, IEA based on AGT (Hsa)
- Spn88Eb (Serpin 88Eb): implicated via orthology, IEA based on AGT (Hsa)
- Spn27A (Serpin 27A): implicated via orthology, IEA based on AGT (Hsa)
- nec (necrotic): implicated via orthology, IEA based on AGT (Hsa)
- Spn28Db (Serpin 28Db): implicated via orthology, IEA based on AGT (Hsa)
- Spn28Da (Serpin 28Da): implicated via orthology, IEA based on AGT (Hsa)
- Spn55B (Serpin 55B): implicated via orthology, IEA based on AGT (Hsa)
- Spn38F (Serpin 38F): implicated via orthology, IEA based on AGT (Hsa)
- Spn42Dd (Serpin 42Dd): implicated via orthology, IEA based on AGT (Hsa)
- Spn43Aa (Serpin 43Aa): implicated via orthology, IEA based on AGT (Hsa)
- Spn47C (Serpin 47C): implicated via orthology, IEA based on AGT (Hsa)

Disease: coarctation of the aorta
A congenital heart disease that is characterized by the luminal narrowing of the thoracic aortic arch, typically located just beyond the left subclavian artery. This narrowing creates an obstruction that can lead to significant cardiovascular complications, including systemic hypertension, left ventricular hypertrophy, and eventually heart failure.
Identifier: DOID:0051054
Synonyms: Aorta Coarctation; Aorta Dominant Coarctation; Aortic Coarctation; Aortic Coarctations; Coarctation of Aorta; Coarctation of Aorta Dominant
Parent terms: is a congenital heart disease
